HHIP (Homo sapiens): relations recorded in curated interaction databases

HHIP interacts with APPBP2 (BioGRID) [PMID 33961781]; DDX39A (BioGRID) [PMID 32393512]; DHH (IntAct/DIP/HPRD) [PMID 10050855, 11435703, 19561609, 19561611]; HDAC11 (IntAct/BioGRID) [PMID 23752268]; IHH (IntAct/HPRD) [PMID 10050855, 11435703, 19561609]; PRKN (BioGRID) [PMID 35256949]; PTCH1 (IntAct) [PMID 19561609]; SHH (IntAct/HPRD) [PMID 10050855, 11435703, 19561609]; TRIM67 (BioGRID) [PMID 36215168].